TC32
Homo sapiens, Harmonizome dataset CCLE Cell Line Gene Expression Profiles

Human Ewing's sarcoma cell line. (BRENDA Tissue and Enzyme Source Ontology, BTO_0004227)

Set type: cell line
Association: gene-cell line associations by differential expression of gene across cell lines
Measurement: gene expression by microarray

High expression (1323):
TBX5, HS3ST4, NR0B1, SLC16A11, ADGRA1, EWSAT1, MAPT-AS1, AQP7, GPR21, INSL5, LOC100506504, SHBG, HIGD1B, CHD1L, RCOR1, LOC729164, IL38, PRR29, CRTC1, ZCCHC13, GPSM1, PNMA8B, ASB11, SOX6, CPNE7,
ABTB2, LINC02716, HAP1, KIAA1614, STH, C9orf163, OR1I1, GPR45, TAB1, DNAAF8, USHBP1, SLC25A2, RABGAP1, LINC00421, PRKAB2, CHRNB2, CHRNG, LEPROTL1, WFDC6, OR10H2, DNAJB8, PPY2P, YPEL5, GJC2, CHD3,
KCNAB3, TPSD1, BOD1L2, LOC100130987, GAS2L2, CYP20A1, OR2B3, RPL13A, KMO, SENP3, C9orf50, SHISA7, GLG1, CDC40, CCDC197, CD99P1, DLG4, C3orf36, COMTD1, FH, C6orf47, ZNF366, FAT4, ZNF524, LOC340074,
ACTL9, LONRF1, PROP1, GRIN1, HTT, GSK3A, OR7A17, SAP30, CFAP65, CDC37L1, ZSWIM6, SPATA31E1, NKX3-2, CLCNKB, KANK3, CCL21, OR1F1, LOC283335, SCUBE1, FUT5, UCMA, NYX, CDKN2A-AS1, TMEM132B, FRZB,
BHLHE22, CCDC33, OR52D1, AMER1, FLJ40288, ARMC5, MRGPRG-AS1, DNAL4, LHB, MAPT, D2HGDH, FNDC8, IL25, C16orf86, ADGRG2, RTEL1-TNFRSF6B, UROC1, DCST1, LCNL1, TMED8, LIN7B, NANOS3, GABRQ, KCNJ9, ATAD3C,
TRMT9B, DSCR10, LOC100128554, LINC00304, TRBV7-8, TNKS, SLC22A31, SKI, CMTM1, MPV17L, HNRNPCL1, GIT1, ZNF205, UBQLN3, PCDHA10, ATOH8, PGLYRP2, LOC145694, PLA2G4F, DVL2, BAHCC1, KCND3, SSTR3, SETD1B, LOC100507391,
RPL3, SYNPR, CELA1, PSPN, GMEB1, OR3A3, WWC3, NACC1, DAO, NUTM1, ESPNL, CRYBB3, SLC25A41, APBB1, SLC5A5, CACNA1G, LDB2, TRAJ28, CNIH2, B3GLCT, GRM2, PRX, LOC653160, TTLL6, SAG,
NPFFR1, PDCD1, IGHV4-34, ITIH1, NPHS1, LILRA3, CYP3A4, GDF10, KCNA7, PNPLA5, FDPS, KRT3, MADCAM1, CERS1, SOX1, LAMTOR2, EPN1, ASGR1, WDR27, PDILT, L3MBTL3, PTGER1, NKPD1, ABHD6, CYP4F22,
PRND, LINC00851, HDAC5, BORCS6, SSTR5, NOS2, LOC100128374, RAX2, TBC1D15, TMEFF2, ADAD2, PAX7, GYG2, OR1F2P, WFDC8, KCNK16, SPATA3, C1orf35, PRRC2A, LOC100506175, SLC6A7, DIXDC1, ACTRT2, POLR2A, LSMEM2,
GDF2, ZNF740, MAPK15, ANKRD24, CRYBB2, HOXB13, ARHGAP17, IQCC, LOC100505774, FCGRT, HMCN1, MORN1, ARVCF, SULT4A1, RANBP1, CHRNA4, TMEM151A, NACC2, APOA4, BARHL1, TNRC6B, SLC25A47, MYH7, NETO1, EFNB1,
MMP11, LIM2, CCK, POU3F1, CARMIL3, PRSS35, TCAP, A4GNT, BANP, RNF175, PRLH, B4GALT2, ZNF446, SNORA71B, CARHSP1, PSD, KLF16, GJA8, PCDHGC4, POLN, DLG2, SSBP4, SPEM1, FLJ30679, LINC01553,
POU3F2, ODF1, LRRC71, CIMAP1D, SNAPIN, CDKL2, PICK1, ADAMTS13, IGFALS, APOL2, C16orf78, CABP4, CLK2, COL20A1, RSPO1, SPAG7, NPB, IGHV1-46, LINC00482, SV2B, TSPO, FAM238C, ABCA5, AIRE, CPNE4,
HDGFL2, SLC9A3, VWA7, OTUD3, NLGN3, MIR497HG, C19orf81, COL16A1, LOC145474, SFTPC, TNPO2, EXOC3L1, NFATC4, NR5A1, CYP11B2, GAL3ST2, SLITRK3, XPC, IVNS1ABP, PWWP2B, FOXP3, LIPI, LOXHD1, PRSS50, CABP2,
TNXB, SLC6A11, SIPA1L1, HSPA12B, NTN3, IL34, G6PC2, URB2, GPHA2, AMIGO3, LOC100130950, NHLRC4, OXER1, INE1, KDSR, CLDN19, FBXO24, SHANK1, GFRA2, KHK, MGST3, LINGO1, PRSS36, ZNF358, KCNK4,
VPS28, FERD3L, CACHD1, MAS1L, LINGO2, FADS2, PIK3R2, DPP7, CES4A, TSPAN11, CIITA, PIANP, HSF4, ACTG1, SLC30A3, PAGE5, GJD3, ABCG4, NPW, ZBTB47, LGI2, SCP2D1, ST6GALNAC6, SSR4P1, NKX2-2,
AA06, THOC6, RBM11, BCL11B, MTUS2, TBX4, PRAC1, SMO, DUOXA2, PAX3, KRT85, CDRT15L2, ARID4B, CIC, PGLYRP1, PNCK, CAMK1G, CD300LG, TBC1D26, RBM12B-AS1, SNTG1, CACNG3, TGM6, LRRC45, TBC1D4,
KRT73, ZNRF4, GRM4, TAMALIN, DRD3, ZSCAN1, BMP10, UBE2G2, NOXA1, HOXC8, NUDT18, KIRREL3-AS3, SPTBN4, OR2H2, MIRLET7BHG, LRRC3, FMO5, TAS1R2, WDR97, SCML1, TRAV8-3, KAAG1, RBM27, OPN5, CYP2A6,
KLHL25, CHAT, BSND, USP19, LINC00445, ASPM, OR5L2, PRKACG, TRAV5, IL17F, GNRH2, KRT37, CHADL, ALX4, ZBTB3, AGRP, LDHAL6A, CNMD, TRIM54, WDR93, KLKB1, IL11RA, C2CD4C, SLC22A7, LOC100505853,
IGF2-AS, LINC00308, CHRDL2, CHST5, NFAM1, CD99, ADAM7, OR2H1, RPLP2, LINC00523, GFRA4, KRTAP8-1, AKAP7, TRPV3, TEDC1, APCDD1, NUDT11, KCNK7, PRRX2, LOC284600, LOC100505710, CA7, NFKBIL1, FHIP2B, LRRC27,
PRKCB, FNDC7, LINC00474, INTS3, TSPEAR, GKAP1, GRK1, ADRA1D, SLC4A9, LINC00208, LINC00028, STX2, HIF3A, PCDHA5, PTPN13, MEPE, MAP1LC3A, CRYGC, PLB1, SLC35C1, LINC01599, SMARCC1, LOC143188, NHERF4, DRD4,
CACNG1, ALPI, CDH15, LOC389332, LOC401463, WDR83, KCTD17, OR7A10, PLPPR3, PAX5, CACNA1F, ARR3, ARRDC1-AS1, ADIG, EIF2B4, SDK1, LOC100128653, NKX2-8, LINC02912, NBPF3, ZNF696, CHRNE, MSRA, DPY19L2, NFIX,
GNL1, MYOG, MYOZ3, ATAD3B, VPS37D, DYRK1B, JAK1, IGLV1-40, FGF11, IGF2BP2-AS1, OR1J4, TMEM105, TMPRSS5, LOC283887, ASH1L, FREM3, LRRC56, LOC100128239, ASB10, MN1, MRPL55, IGLON5, FRMD1, PRDM11, PCDH17,
IP6K1, PRR34, C1QA, SPATA6L, GGTA1P, SFI1, GALR3, SLC5A8, SIX5, TCERG1L, TAS2R1, CCND1, C1QB, KANK2, NECTIN3-AS1, RNPEP, ZIC4, NEU2, AMN, PRM2, PPFIA3, XG, MSRB2, TADA2A, ARL6IP4,
KCNE4, ACTN2, RBM46, TCF20, IRGC, MTR, IGHV3-9, RBBP8NL, NDST4, PENK, LOC100506286, NPTXR, CSPG5, NPPA, MTNR1B, FAM170A, PRDM12, LBH, GARIN1B, MAGED1, SLC8A3, DLEC1, OR7C2, YWHAH, OPTC,
DNMT3L, NEUROD6, FATE1, ESRRB, IL13, A4GALT, TACR2, CALR3, C1QC, MSI1, CTRC, TEX22, ZRANB2-AS1, MYL10, AOC4P, EIF4ENIF1, LRRC43, TMEM160, CENPF, ZFTRAF1, TTLL2, ADAMTS10, CD209, SEMA6C, RHOH,
CRY2, STPG4, KRTAP4-5, TMPRSS6, KCNH3, WASF1, IL17RE, GZMM, AP2A2, PHRF1, LRTM1, UFC1, ADAM11, GK2, TMEM225, SNHG11, TMCO2, C8orf48, POU5F1P3, PTGER3, NPY5R, OBSCN, C22orf31, CDPF1, ATP13A5,
PKD2L1, IGHV2-5, TMUB1, MC2R, FAM181A, LOC90246, ZNF646, HOXC9, GSTM5, LOC200772, LINC00029, LOC100289495, FADS1, LOC100129550, CELF3, MRPS14, SYCN, ACAA2, LOC100506585, DCDC2B, MC4R, SYNGAP1, TLCD3B, MGAT5B, EDNRA,
CPNE6, SMTNL1, CD40LG, LY6G6E, TPSAB1, NGB, CCDC9, RHPN1, KHDC3L, GALT, CIBAR1-DT, FAM99B, ISLR2, SPACDR, XGY2, LOC146513, C20orf144, AVPR1A, SEMA5B, USF1, REM1, NODAL, SSC4D, PITX3, CDH24,
PAFAH1B3, TAFA5, PLEKHG5, GPIHBP1, CXCR1, SOX21, BRD9, NPY1R, SHPK, PROX1-AS1, PTGFR, FMOD, RTN4R, CACNA1C, MDFI, KIFC3, MPPED1, TIGD5, LOC100505570, CHAD, ATP2A1, DES, LOC284865, AQP8, CACNB2,
REST, MYH15, NUP35, LOC100507562, NLRP9, KRT76, CLCA1, XKR4, TMEM42, SLC22A6, PLEKHA4, LINC00112, IGLV3-10, KCNIP3, NICN1, LOC440117, CAV3, FLJ32154, KIT, EPHA8, ZNF428, TMEM221, TACR1, MARCO, LOC100652768,
MAGEB4, TMEM190, SRRM4, SMAD9, CLEC4F, SAXO1, PROK1, CACNA1I, BCL6B, C20orf181, HDHD5-AS1, SPPL2C, OBP2A, CLCN1, JAKMIP2, GABARAP, SH2B1, PI16, PLK5, ADRB3, KLHL40, MYO10, KASH5, CNTN2, TCF25,
SHC2, TRBV24-1, NUDT17, TRAF3, KLK14, RGL1, TRIM58, NT5C1A, TSPAN16, PROZ, SPATA22, ADGRF3, PHF23, ENPEP, KLK2, PRRT2, RHBDD3, PRKAG3, LOC286359, KRTAP2-1, KRTAP10-11, E2F3, LOC728084, H1-7, RNF215,
CIROZ, COL11A2, HUNK, UBE3D, C1QTNF9, DAPK2, B9D2, GAMT, TBC1D29P, FRMPD3, EXOSC7, FIGLA, H3-4, SLC6A5, AMER2, LOC149373, TRPM4, EXOC3L4, LY6G6F, FLRT1, HHLA1, ZNF276, GLP2R, PLEKHN1, LTB4R2,
ASMTL-AS1, RASSF1, FANCC, PRSS30P, SYT8, TRIM11, FKBP6, FLYWCH2, QTRT1, HK3, GLRA1, ERF, DOHH, ZNF335, HBM, EPN2, GNLY, CYP27C1, EVC, LPO, KDM4A, ZNF444, FOCAD, BPESC1, ELP6,
TOMM22, PELI3, HTR5A, F11, SEMA6B, RPS20, PLD2, DIO3, ADGRB1, CFAP74, IGLV9-49, MECR, OR5P3, C3orf22, PRM3, PTPN5, THAP3, TCF15, CACNG8, OBP2B, GSTCD, LOC100506870, CRYBA4, PRDM9, TMEM50A,
WNT1, CCIN, PLPP6, LGI4, MIR3936HG, LOC100506470, DEFB119, LOC400548, MIR1-1HG, TPSG1, CRYGA, BOLA1, TNFAIP6, ABCA9, DPYSL2, HSPB9, BCAN, TEKTL1, RNF141, TRAV21, PRAC2, KLK9, PTPRS, UBL7, IFNW1,
ST3GAL3, HMGA1P4, POU4F2, MXD3, FAS-AS1, B3GNT6, MARCHF10, NOS1, PPP1R3F, SPHKAP, ANKS3, ASB6, GUCA2B, KRTAP4-3, LINC00475, MRPL28, AMDHD1, LGI3, PDE6A, CRHR1, YJU2B, CATSPERD, DHH, SNRNP35, GRIP2,
LINGO3, MVB12B, POM121L12, NEURL1B, PRDM8, PMVK, PRAMEF12, CROCC, BICDL1, ABCB8, SH3BP1, DNASE1, INPP5J, PPP6R2, NT5C, HMX1, TSSK6, LOC100505942, RLN3, KCNQ1DN, H2AC4, GPR6, MASP1, OXT, BAIAP3,
ITM2A, KDM3B, HNRNPA3P1, VRTN, FGF6, PREX1, ASIC4, CALML6, CDH8, OR1J2, SHANK2-AS3, DSCR4, MYL1, HAND2, LINC02907, UPF3A, C10orf67, HAPLN4, COL19A1, KRT74, RHOT2, LOC100507520, MADD, SKIDA1, RHD,
OTOF, TARS3, ALX3, AMHR2, STX10, GPR101, LACRT, NEUROD2, PHETA1, GPR161, TWIST1, SRCAP, NDUFS2, LOC100505635, XXYLT1, ZC3H6, DAB1, FAM151A, RAVER2, NFIB, PLCB3, LINC00163, NXPH3, S1PR2, HOXC6,
WFDC12, SNRPC, NLGN2, SRMS, C16orf95, USP26, ADRB1, YJU2, PNPLA7, PRR5L, ARPC5, LOC100507534, SLC24A3, MAFG-AS1, INKA1, FITM1, MAT2B, XPA, PRR35, PKN3, SFRP2, ZFHX2, XAGE3, RTEL1, RNF2,
NACAD, CPA5, CELA2B, RBPJL, CTSF, PNMA2, PEBP1, TMEM220, ZP4, NDNF, HAND2-AS1, GRP, MYL7, C1QTNF3, DNPH1, DRD2, CDH23, NOBOX, CFDP1, TRIM46, LTA4H, KRT77, FAM185A, SLC26A10P, NEUROG3,
CHAF1A, AGXT, KRT78, MGP, ANGPTL8, OPRM1, ADGRA2, CDKL5, GHSR, SLC25A48, APOA5, TNK1, GPR25, KIF6, YJEFN3, OR3A1, MYCNOS, CFAP410, CXCL9, PIAS3, ARHGAP33, EPO, OLFM2, SCAP, CLEC14A,
ASGR2, SLC38A3, APBB3, PERM1, SLC34A1, NANOS2, SLC6A3, KCNJ10, ANGPT4, CCDC63, TRHDE, GDNF, SLC6A18, KIF25, ZBTB22, DUOXA1, KCNC2, ZNF707, TMEM235, GALK1, CIRBP, CCL1, ADAMTSL2, LOC100506354, REX1BD,
ACP4, MARCHF1, LINC00685, RBM34, SLC5A11, FSHR, MRNIP, ABHD1, PHOX2B, ZDHHC18, WDR5, TRARG1, TPR, XIRP1, LINC01554, KCNN1, NPHP3-AS1, CCT3, HNRNPU, TEKT2, DGCR5, SLC9A5, IGLV4-60, VPS29, MAPK4,
HTRA3, ARHGEF15, SARAF, MFAP4, RP9P, SLC6A19, GRIK5, CCR4, NEK2, MGC15705, C8B, DIPK2B, EVC2, EGFLAM-AS2, RIPPLY3, CLRN1-AS1, ANTXR1, TULP3, CFAP73, HSD17B10, CCDC70, TOMM20, XPO1, SLC32A1, KCNH4,
LOC100506388, GP2, RCOR3, FRMD7, AMZ1, APOL5, INPP5E, PYY2, OR2L13, PCDH10, TNNC2, SOBP, OPLAH, NAXE, ZNF785, FAM181A-AS1, GJA3, LOC100134368, SH3PXD2A, CSH2, IGLV2-14, SLC22A8, CRYBB1, PLEKHO1, ARTN,
SIGLEC1, CFAP221, SP7, KLK13, IGLV5-45, SARDH, SCGB2B2, MYO9A, RAB26, SLC28A1, CAMKK1, UBXN1, PLCH2, PART1, HOXC5, PURG, DIP2C, COLQ, IGF2BP1, RAB4A, LRFN4, CLEC11A, MRPL51, MEG3, FCN1,
GPAT4, RGS11, ZNF843, SALL2, ZNF500, CES1P1, ATOH1, MYL6B, ZNF554, ZNF345, PLVAP, AVIL, VWA3A, JTB, POGZ, ZAN, SRGAP2, CPNE9, ZFTA, ARHGEF17, LINC02078, KCNQ2, CDH22, CDH7, GPT,
AVP, CLDN5, PGM5, CEBPE, HECW1, BOC, CYMP, KCNA5, HJV, AVPR1B, FGF21, SERPINF2, SLC26A1, TSPYL2, ABLIM2, GLP1R, DNAH9, FRS3, HES7, RDX, AMOT, CCKAR, SLC18A3, TMEM70, LOC255654,
DHX9, SAP30L, HCG22, C3orf18, ATP1B2, ADGB, TNNI1, TRAV34, CHERP, LUZP4, PPOX, RAMP3, EVA1B, CDHR3, TBCB, FLRT2, WWOX, C20orf173, ITIH6, DCTN6, TMEM51-AS1, GNB3, KCNJ4, PCDHGB6, SCCPDH,
HNRNPH3, TRAK2, ZMYND15, ERN1, LOC100505716, LOC221122, LYRM9, CACFD1, AIPL1, RXYLT1, EVX1, WDR62, STAC2, FER1L5, SRARP, NCR1, EPCIP, GLTPD2, LOC340107, C14orf180, C1orf74, ACBD6, NPBWR2, LINC00687, NTPCR,
FBXL8, KIAA0087, ARX, WNK2, SOX14, OPRD1, HDC, USP21, C1QTNF12, CSHL1, PIGA, RETN, NUDT1, FTCD, LCE1B, COMMD6, OVOL3, CAPN11, LOC100133039, PRMT8, TYSND1, LUC7L, CFAP47

Low expression (462):
DHRS7 PPT1 WDR41 SPRING1 TMEM214 KCTD21 TENT2 ASCC2 SELENOF GDAP2 STEEP1 CHRNB4 COMMD2 ZMYM6 RAB39A OSBP ZC3H12A NFIL3 CASQ1 PTPRA AAGAB LRRC8D PRKCE SYCP3 PICALM
ANKRD28 IFRD1 PANK3 CARD19 GALNT1 SHKBP1 ARGLU1-DT TOB2 TGOLN2 PEDS1 PSMD12 CRYBG3 COX10 USP38 SERTAD2 SEC24A ZNF620 ALAS1 DUS4L SRPRA DENND5B TRAPPC13 TBCCD1 TIMCC VAMP7
PKM NUMB GFM1 KPNA1 ZNF2 SHISA3 LOC646762 PRKAG2 STARD5 CAPN15 SEC61A1 TMEM38B NAPA TTC39B ENTPD7 P4HB QSER1 SLC30A1 PDE12 C1GALT1 COG1 GTF3C4 VPS26C KCND2 AP2B1
WIPI1 ZSCAN5A PDHX ADAM17 EAF1 LOC400620 DPM1 UBXN11 NOP14-AS1 PTGR3 SARS1 PGAP6 ERP44 ATF1 DDX42 SLC17A5 MMP3 ADAM10 YTHDF3 STRN4 DNAJC25 DCTN1 VPS52 ATP1B1 CUL4B
ERGIC1 OR12D3 RPS6KA3 CUX1 BANF1 ACSL1 TEX261 TASP1 CDC50A SEMA4B TAF11 MNX1 EIF1AD SCYL2 ZNF317 DNAJC3 NLK TMEM39A NDUFA5 LARP4 FASTKD3 DLAT PRB3 MOSPD1 TMEM267
NMD3 C12orf60 WBP11 LOC100506713 SLC17A4 DNAJC11 PAK1IP1 LRRC59 TMEM143 MTMR2 TSLIG2 COG5 DENND1A BPGM CNOT4 MICAL2 AOC2 VAC14 RAB10 TXNDC11 KLF10 LACTB H2BC7 ZBTB26 NSAP11
CCDC6 FCF1 ZNF460 ZNF277 PTPN11 GBE1 DDX43 HYCC2 TAF6 MED8 ZDHHC11 H3C2 ARCN1 NXT2 LMAN1 EIF2AK3 MINDY3 SLC25A5-AS1 STAG2 C15orf40 FLJ45513 GSPT1 ANAPC2 LOC440434 SUOX
XBP1 RSPRY1 CDV3 SRSF8 GUF1 ANKH PCGF1 CREG1 ELMO2 SLC35A3 RBM22 FLCN MYOT SLC1A5 ENC1 SEC23B TMEM196 NKAP CLASRP PATL1 PIK3C2A UNC93B1 PCSK7 RAB7A B3GNT2
WARS1 ARL15 ENTPD5 NCEH1 FCGR2B PPIP5K1 DCAF17 SLC25A13 SPTLC1 NAMPT FICD TSC2 TMOD3 DNAJB9 ST6GALNAC3 MARS1 VCF1 DHRS11 HTN3 ZSCAN9 SPRYD7 MAD1L1 OS9 EN1 SLC7A6OS
PPP1CB CALR NUCB1 POP5 FAM174A CEP120 GZF1 EIF4E2 KRIT1 TRAPPC1 PLS1 ZNF225 NOM1 SIKE1 UBE2E2 DAGLB CCDC71L IFNAR2 NDUFB3 KCNA10 SRFBP1 DVL3 DERL1 LOC100506459 SEC24D
C1D KLHL7 STAT1 SURF4 CFL1 GNS CFAP53 ATG3 PRELID3B ACVR1C ZNF138 GCLM EXOC5 ZKSCAN5 TUBE1 USP10 CSN1S2AP GPATCH1 GPI STX5 DAAM1 MAN1A2 RAD18 TAAR9 RELT
TTI1 FAF2 ODF2 SLC35D4 TSACC PPEF2 UBC TJP2 TIPARP-AS1 TRIM39 ERO1A PRIM2 TNFRSF21 RAPGEFL1 PAK4 DCTN4 STAG3 RALA TMED7 ZFAND3 GOLT1B OXNAD1 SLC30A6 KCTD5 ABCB1
CD55 PHACTR2 NR2C1 SEL1L ATG13 ZMIZ1 YARS1 NFXL1 HS2ST1 B4GALT6 LRSAM1 STBD1 ATAD1 AGFG1 MTFMT AFTPH SLC60A2 MTRR HGS DNAJC10 PCYT1A SCIN GPR171 ZNF587B DICER1
DNAJC28 STK17B TRMT10A LIN37 PACSIN2 ISG20L2 ANKAR DDX20 BROX CCDC89 C20orf202 ARHGAP42 EXOC3-AS1 GFM2 OGFRL1 MRPL19 GTPBP2 ETV6 KDM1B DNAJC3-DT ACO2 ARHGEF3 YIPF4 TRIR PIGT
SPATA2 TMEM185A EHD4 SLC30A7 LNPEP OMA1 NAA50 STXBP3 ZCCHC9 CYCS TMEM130 UBAC2-AS1 LINC02877 SLC11A2 SMPX HIPK3 NOC4L TRPC3 TRIM47 ATP6V1A POMGNT1 HINT3 SENP1 CPA3 IFNL2
PRKCSH SP140L AQP11 SCN7A ROGDI CCDC43 ZNF286A SLC35A4 ARFIP1 LINS1 STK17A CLIP1 NUCB2 MBIP RINT1 ALKBH1 UBE2D1 TMEM87B ANKRD13C COG3 ARAF SLC25A46 PRKAA1 ATG4A GPX2
DIPK1A ITPRID2 IRF2BP1 IQGAP2 NTS CYSLTR2 POC5 HHLA2 MFAP3 CBLL1 ALDH18A1 TRAV8-1 HCCS BLCAP DNAJC24 PLK1 RAVER1 BTBD10 BID MKNK1 OSBPL11 MAML2 GATAD1 CCNC UTP15
KRTAP4-12 AP1AR SPRTN NRIP1 PLA2G10 SLC25A16 BCL2L1 UBOX5 IDE METTL6 EIF2AK1 MBL2 ACAP2 H4C8 SLC35F5 CPD GPT2 WWP1 DDX52 EHF PSEN2 BIK ESYT2 CDYL EPHX1
TAX1BP1 F13B PPP1R11 PDK1 ARF3 UGCG DLGAP4 RRAS2 VMP1 PSMD7 SRBD1 CDK6
